Organism: Homo sapiens
Source: Harmonizome dataset DGIdb Drug Targets 2026
Set type: drug
Association: protein-drug associations by data aggregation and curation
Measurement: association by data aggregation

Genes (20):
CCND3, CCND2, CDKN2A, RB1, CDK6, CDK4, CCND1, SMARCA4, NRAS, PGR, ALK, PTEN, PIK3CA, BRAF, JAK2, ESR2, ERBB2, ABCB1, ESR1, CYP3A4

Gene set: RIBOCICLIB
Link: https://dgidb.org/results?searchType=drug&searchTerms=RIBOCICLIB
